ZBTB34 (zinc finger and BTB domain containing 34)
Homo sapiens, ChEA3 tissue library, osteoblast

Content: genes co-expressed with the factor in samples of this tissue

Co-expressed genes (300):
SNRK, DICER1, EXOC8, ZBTB10, TNKS2, ARMC8, TRPA1, SMAD4, ABHD17B, ZNF112, ZNF322, ZNF14, ZKSCAN2, KLHL9, ZFTA, ZBTB14, ASB7, KBTBD7, NUFIP2, TMEM184C, PPP2R5A, CDC42BPA, ZNF12, KLHL28, ANO6,
PCNX1, ZBTB5, ANKRD50, ATAD1, ZNF613, RNF19A, ESYT2, RNF217, IFNGR1, SOS2, PUM2, CASD1, GSK3B, BCAT1, ZNF24, CUL5, ZNF81, ZNF615, TMCC1, NCKAP1, MAPK1, MIER3, TM9SF2, DPP8, RNF139,
DDI2, ZBTB1, ZSCAN21, RALGAPA1, TTC21B, FBXL3, WDR11, ZXDB, GNA13, CAPN7, RIC1, ZNF134, PARG, FBXO30, USP38, PLEKHA8, FBXO42, ZBTB33, ATXN1L, ZNF879, SIKE1, WDR47, TRAPPC11, COL3A1, ZNF624,
COP1, PTAR1, MICU3, BBS12, HECTD2, MAPK14, PIKFYVE, MFAP3, TRIM13, GPATCH2L, MORC3, STAM2, BAG5, ZNF140, ZFP30, LPGAT1, SGMS1, ZNF354C, MTDH, RABGAP1, MED13, ATXN7L3B, SLC71A1, RC3H2, IMPACT,
TBCEL, VPS50, TMEM168, ICE1, ZNF420, ZNF75D, ELF2, KDM5B, NAA30, MACO1, RP11-113D6.10, PNPLA8, FSTL1, EPS15, ZNF623, KIDINS220, CAMSAP2, CCDC126, PGGT1B, PUM1, MAN1A2, PDIK1L, ZNF518A, TRAF6, TMEM87A,
ZMYND11, ZNF507, SMARCAD1, RHOBTB1, DIXDC1, FBXW11, ZRANB1, ABHD13, RAB11FIP2, ZKSCAN4, ZMYM2, MTMR9, ZNF236, ZBTB6, ZNF136, WASHC4, LEMD3, FOXN3, ZNF304, KLHL15, DCAF10, PIK3CA, SLC35A5, DPY19L3, FBXO3,
SPTLC1, FRS2, IFT70B, PPM1A, ATAD2B, TRAPPC8, ECPAS, TET2, ROCK2, PANX1, FCHO2, COG3, DNAJB14, C9orf72, UBR1, TMEM64, XPOT, ZNF17, ZNF398, MCL1, HECTD1, CLDN18, RBM12B, SLC66A3, CDYL,
ZNF436, TMEM260, PIWIL4, SEPSECS, ZNF510, DCUN1D4, LMBRD1, UBR2, PRDM2, DESI2, AZIN1, SIX4, RIMOC1, PPP1R3D, ZFAND4, RNF13, COG5, FPGT, INO80, ZNF845, HMG20A, ZNF551, ZNF181, MAP3K1, WASL,
TMTC3, USP47, SPRED1, RMND5A, OTULIN, NSD1, HIPK1, MAP3K2, SMCHD1, EPC2, PRR14L, GPBP1L1, PCF11, GNAQ, ZMYM5, ZNF800, ZNF260, TOR1AIP1, SLC12A2, RALGAPA2, GAPVD1, PAFAH1B1, RBAK, DNAJC27, KLF9,
STX6, PSEN1, KLHL42, ABCB10, DENND5A, ELMOD2, ATRN, RAPGEF2, FAM135A, MKLN1, MED13L, GAREM1, ZFYVE16, UBE3A, KIAA0232, TMEM248, GCC1, UST, BRD10, ZNF227, LRRC49, MTMR3, DYM, FBXO21, OTUD1,
MRPS31P5, LEPROT, PANK3, AMER1, TM9SF3, EXOC1, DPY19L4, MOSMO, IARS1, PDZD8, MSL2, TMX3, ZNF565, ULK2, TADA2B, TET1, STAG1, BBX, QKI, ZNF25, TRIQK, FBXO8, PHF20L1, ARMCX5, SCAF11,
KLF13, RHOT1, KMT2C, CPD, PLEKHA1, PIGN, CHM, ZNF221, PABIR1, ACAP2, ENOX2, KDM7A, WNK3, BTBD7, SETD2, JMJD1C, ARID2, CTTNBP2NL, MID2, ZNF776, ZYG11B, CDC42SE2, UBTD2, HCFC2, POGK
